Organism: Homo sapiens
Source: DSigDB
Evidence: approved drug, PubChem bioassay activity

Targets (12):
- ATAD5 (ATPase family AAA domain containing 5): Potency 12.7448 uM; ATAD5 Potency (uM) 12.7448 uM; ATAD5 Potency (uM) 33.6434 uM
- PPARG (peroxisome proliferator activated receptor gamma)
- PTGS1 (prostaglandin-endoperoxide synthase 1): IC50 1.019 uM
- NFE2L2 (NFE2 like bZIP transcription factor 2): Potency 21.2276 uM; Ratio Potency (uM) 21.2276 uM
- TYR (tyrosinase)
- AR (androgen receptor): Ratio Potency (uM) 41.1261 uM
- PTGS2 (prostaglandin-endoperoxide synthase 2): IC50 3.726 uM
- TDP1 (tyrosyl-DNA phosphodiesterase 1): Potency 4.0358 uM
- ESR1 (estrogen receptor 1): Potency 8.0414 uM; Potency 9.482 uM; Potency 11.4428 uM; Ratio Potency (uM) 11.4428 uM
- TP53 (tumor protein p53): Potency 9.0226 uM; Ratio Potency (uM) 9.02261 uM; Ratio Potency (uM) 23.8177 uM
- CYP1A2 (cytochrome P450 family 1 subfamily A member 2)
- SLC6A2 (solute carrier family 6 member 2): IC50 3.886 uM

Compound: Monobenzone
